Organism: Homo sapiens
Source: Harmonizome
Sets of proteins targeted by drugs by data aggregation

2'-EPI-TUBERATOLIDE B: NR1H4
ENANTIO PAF C-16: PTAFR
FMET-LEU-PHE-ILE-ILE: FPR1
(S)-MIDODRINE: CYP1A2
GALANIN(5-29) (RAT/MOUSE): GALR2
GSK-2256098: PTK2
COMPOUND 16D [TAO ET AL., 2009]: MAP3K12
BROMODIPHENHYDRAMINE HYDROCHLORIDE: HRH1
[3H]SUMATRIPTAN: HTR1D, HTR1B
S-ADENOSYLMETHIONINE: TF, TPMT
CARDIOPROTECTIVE AGENT: CP
2-(2-THIAZOLYL)ETHANAMINE: HRH1
TRIPTORELIN ACETATE: UBA6
D-LACTIC ACID: HCAR1
SULFADOXINE: IKBKG, CYP2C9, CYP2C19, CYP1A2, CYP2D6, CYP3A4
[125I][ALA1,3,11,15]ET-1: EDNRB
GALANIN(10-29) (RAT/MOUSE): GALR2
E. COLI HEAT-STABLE ENTEROTOXIN (STA): GUCY2C
MRS2693: P2RY6
[3H]PENTAZOCINE: SIGMAR1
[125I]S36057: MCHR1
ALUMINUM HYDROXIDE: CXCL8
AMOBARBITAL: GABRA1
NEUROPEPTIDE W-23: NPBWR2, NPBWR1
LISINOPRIL HYDRATE: EHMT2
COMPOUND 16 [PMID: 18800762]: GGPS1
MK-0354: HCAR2
FERULIC ACID: CA6, CA12, CA2, CA1
  A ferulic acid consisting of trans-cinnamic acid bearing methoxy and hydroxy substituents at positions 3 and 4 respectively on the phenyl ring. (Chemical Entities of Biological Interest Ontology, CHEBI_17620)
SUCCINYLCHOLINE CHLORIDE: CHRNG, CHRND, CHRNE, CHRNB1, CHRNA1
ASENAPINE MALEATE: HTR2A, DRD2

Collection: DGIdb Drug Targets 2026
